Phenotype: fermentative metabolism: increased (maltose)
Species: Saccharomyces cerevisiae S288C
Database: Saccharomyces Genome Database phenotype annotations
Parent terms: is a fermentative metabolism: increased

Genes whose perturbation gives this phenotype (6):
- SET1 (histone methyltransferase SET1): null, classical genetics PMID:16980427
- SWD3 (Swd3p): null, classical genetics PMID:16980427
- SWD1 (COMPASS subunit protein SWD1): null, classical genetics PMID:16980427
- BRE2 (Bre2p): null, classical genetics PMID:16980427
- SPP1 (Spp1p): null, classical genetics PMID:16980427
- SDC1 (Sdc1p): null, classical genetics PMID:16980427
